Organism: Homo sapiens
Source: Harmonizome dataset HPO Gene-Disease Associations
Set type: phenotype
Association: gene-phenotype associations by mapping disease genes to disease phenotypes
Measurement: association by data aggregation

Genes (16):
- TRPV4 (transient receptor potential cation channel subfamily V member 4)
- GPC3 (glypican 3)
- CANT1 (calcium activated nucleotidase 1)
- MATN3 (matrilin 3)
- XYLT1 (xylosyltransferase 1)
- FLNB (filamin B)
- PIGV (phosphatidylinositol glycan anchor biosynthesis class V)
- EBP (EBP cholestenol delta-isomerase)
- B3GALT6 (beta-1,3-galactosyltransferase 6)
- RMRP (RNA component of mitochondrial RNA processing endoribonuclease)
- HOXA13 (homeobox A13)
- SLC35D1 (solute carrier family 35 member D1)
- IHH (Indian hedgehog signaling molecule)
- CHST3 (carbohydrate sulfotransferase 3)
- PTH1R (parathyroid hormone 1 receptor)
- DDR2 (discoidin domain receptor tyrosine kinase 2)

Gene set: abnormality of carpal bone ossification
Link: http://compbio.charite.de/hpoweb/showterm?id=HP:0006257
